Organism: Canis lupus familiaris
Source: Gene Ontology annotations
Aspect: molecular function
Evidence codes: IEA electronic annotation; ISS sequence or structural similarity

Genes annotated directly (3):
- HPGDS: enables, IEA
- PTGDS: enables, IEA; ISS
- PTGES: enables, IEA

GO term: prostaglandin-D synthase activity
Catalysis of the reaction: prostaglandin H(2) = prostaglandin D(2).
Identifier: GO:0004667
Parent terms: is a intramolecular oxidoreductase activity
